Curated Gene Ontology annotations of one organism
Evidence codes: IDA direct assay

alkaloid catabolic process (biological process, GO:0009822)
- G1E_06898 (Probable methylxanthine N7-demethylase NdmC): involved in, IDA PMID:22328667

Organism: Pseudomonas sp. TJI-51
